Organism: Homo sapiens
Source: Rat Genome Database disease ontology annotations
Evidence codes: EXP inferred from experiment; IAGP association of genotype and phenotype; ISS sequence or structural similarity

Genes annotated directly (2):
- CDH23 (cadherin related 23): IAGP from ClinVar PMID:24033266; IAGP from ClinVar PMID:25741868; IAGP from ClinVar PMID:25991456
- PSAP (prosaposin): EXP from CTD; IAGP from ClinVar; IAGP from OMIM; 10 more

Disease: combined saposin deficiency
A sphingolipidosis characterized by absence of expression of both isoforms of PSAP (SAP1 and SAP2) resulting in hepatosplenomegaly and severe neurological disease that has material basis in homozygous or compound heterozygous mutation in PSAP on 10q22.1.
Identifier: DOID:0111330
Synonyms: COMBINED PSAP DEFICIENCY; combined SAP deficiency; encephalopathy due to prosaposin deficiency; prosaposin deficiency; PSAPD; SPHINGOLIPID ACTIVATOR PROTEIN 1 DEFICIENCY
Parent terms: is a metachromatic leukodystrophy
